bronchitis
Homo sapiens, Harmonizome dataset GeneRIF Biological Term Annotations

A bronchial disease that is an inflammation of the bronchial tubes. It is caused by bacteria and viruses. The disease has_symptom cough with mucus, has_symptom shortness of breath, has_symptom low fever and has_symptom chest tightness. (Human Disease Ontology, DOID_6132)

Set type: biological term
Association: gene-biological term associations from literature-supported statements describing functions of genes
Measurement: association by literature curation

Genes (31):
ADAM33, CCL11, CCR3, CFTR, CTLA4, CXCL8, CYP1B1, CYP2F1, DUSP1, EDN1, EIF2AK2, ERN1, GC, IL6, IRF4, MAPK14, MMP1, MMP12, MMP3, MMP9, NPPB, PPP1R15A, SFTPA1, SFTPD, TGFB1,
THBD, TIMP3, TLR2, TLR4, TNF, VEGFA
